# pde4d5

Organism: Homo sapiens
Source: Harmonizome dataset GeneRIF Biological Term Annotations
Set type: biological term
Association: gene-biological term associations from literature-supported statements describing functions of genes
Measurement: association by literature curation

Genes (8):
- MDM2 (MDM2 proto-oncogene)
- RACK1 (receptor for activated C kinase 1)
- PDE4D (phosphodiesterase 4D)
- RAPGEF3 (Rap guanine nucleotide exchange factor 3)
- ADRB2 (adrenoceptor beta 2)
- PRKCA (protein kinase C alpha)
- ARRB2 (arrestin beta 2)
- ARRB1 (arrestin beta 1)
